TMBIM4 (Homo sapiens): relations recorded in MSigDB transcription factor motif sets

TMBIM4 has its expression controlled by ELK1; GABPA; GABPB2; IRF1; IRF2; IRF7.